Gene list: TG(22:1(13Z)/16:0/20:3n6)
Species: Homo sapiens
Database: Harmonizome dataset HMDB Metabolites of Enzymes
Link: http://www.hmdb.ca/metabolites/HMDB51447
Set type: metabolite
Association: protein-metabolite associations by manual literature curation
Measurement: association by literature curation

Genes (34):
PNPLA3 LIPG LIPF CPT1A LPL DGAT1 APOA5 CEL APOB PNPLA4 CES1 PNLIPRP1 MTTP DGAT2 APOA4 CD36 PNLIPRP2 SLC27A1 LIPC MOGAT3 APOE P4HB LIPE CPT2 CETP
MOGAT1 PNLIP MOGAT2 LIPA MGLL CPT1B APOC3 APOA1 PLB1
